# thin endometrium

Organism: Mus musculus
Source: Mouse Genome Informatics, Mammalian Phenotype annotations of single-gene genotypes

reduced thickness of the glandular mucous membrane lining of the uterine cavity that is hormonally responsive during the estrous/menstrual cycle and during pregnancy

Genes whose perturbation gives this phenotype (11):
- Ap3b1 (adaptor-related protein complex 3, beta 1 subunit): Ap3b1<pe>/Ap3b1<pe> PMID:32016796
- Aqp4 (aquaporin 4): Aqp4<tm1Gghu>/Aqp4<tm1Gghu> PMID:18976758
- Ash1l (ASH1 like histone lysine methyltransferase): Ash1l<Gt(AL0395)Wtsi>/Ash1l<Gt(AL0395)Wtsi> PMID:26333994
- Bmpr1b (bone morphogenetic protein receptor, type 1B): Bmpr1b<tm1Kml>/Bmpr1b<tm1Kml> PMID:11416163
- Cyp19a1 (cytochrome P450, family 19, subfamily a, polypeptide 1): Cyp19a1<tm1Toda>/Cyp19a1<tm1Toda> PMID:11431142
- Hoxa11 (homeobox A11): Hoxa11<tm1Ssp>/Hoxa11<tm1Ssp> PMID:11688568
- Igf2r (insulin-like growth factor 2 receptor): Igf2r<tm1Stw>/Igf2r<+> PMID:8001817
- Lhb (luteinizing hormone beta): Lhb<tm1Kmr>/Lhb<tm1Kmr> PMID:17350160
- Lhcgr (luteinizing hormone/choriogonadotropin receptor): Lhcgr<tm1Zmlei>/Lhcgr<tm1Zmlei> PMID:11145749
- Npc1 (NPC intracellular cholesterol transporter 1): Npc1<m1N>/Npc1<m1N> PMID:15105438
- Npr2 (natriuretic peptide receptor 2): Npr2<tm1Gar>/Npr2<tm1Gar> PMID:15572448

Identifier: MP:0008258
Parent terms: is a abnormal endometrium morphology
